# leaf procambium, leaf (part 2 of 3)

Organism: Oryza sativa
Source: Plant Cell Marker DataBase
Tissue: leaf

Markers, scrna-seq evidence, continued:
LOC_Os05g03920, LOC_Os02g19650, LOC_Os08g33460, LOC_Os12g17600, LOC_Os03g20100, LOC_Os06g50230, LOC_Os02g07160, LOC_Os07g38960, LOC_Os01g51670, LOC_Os07g36600, LOC_Os06g16250, LOC_Os07g41650, LOC_Os01g03730, LOC_Os07g41694, LOC_Os03g51380, LOC_Os01g38120, LOC_Os02g32469, LOC_Os04g44500, LOC_Os04g49980, LOC_Os03g57580, LOC_Os03g21560, LOC_Os01g32790, LOC_Os02g54890, LOC_Os04g49550, LOC_Os02g37060,
LOC_Os02g50240, LOC_Os04g58160, LOC_Os05g49890, LOC_Os07g13590, LOC_Os03g24100, LOC_Os04g54300, LOC_Os05g49670, LOC_Os04g40874, LOC_Os01g69080, LOC_Os10g38080, LOC_Os12g03740, LOC_Os04g14510, LOC_Os02g03020, LOC_Os06g05020, LOC_Os03g55430, LOC_Os04g25740, LOC_Os03g27990, LOC_Os04g16872, LOC_Os02g47220, LOC_Os01g35580, LOC_Os06g04390, LOC_Os06g05930, LOC_Os09g07920, LOC_Os03g50280, LOC_Os03g07400,
LOC_Os07g39870, LOC_Os07g04840, LOC_Os11g35040, LOC_Os01g49760, LOC_Os07g08340, LOC_Os02g32450, LOC_Os04g52950, LOC_Os04g55520, LOC_Os04g53240, LOC_Os01g09080, LOC_Os07g06830, LOC_Os02g55980, LOC_Os02g36550, LOC_Os02g49332, LOC_Os04g52020, LOC_Os03g63554, LOC_Os10g01100, LOC_Os08g40530, LOC_Os10g33210, LOC_Os01g42870, LOC_Os06g30710, LOC_Os03g22510, LOC_Os01g47780, LOC_Os11g48040, LOC_Os03g61260,
LOC_Os01g05500, LOC_Os12g22839, LOC_Os09g21740, LOC_Os03g08624, LOC_Os01g09200, LOC_Os08g15296, LOC_Os04g57930, LOC_Os06g36400, LOC_Os02g52850, LOC_Os03g48940, LOC_Os03g14170, LOC_Os06g34450, LOC_Os05g40630, LOC_Os02g03840, LOC_Os09g37834, LOC_Os07g07340, LOC_Os05g24780, LOC_Os09g23160, LOC_Os03g26820, LOC_Os02g47840, LOC_Os05g30510, LOC_Os10g33130, LOC_Os05g44050, LOC_Os05g32474, LOC_Os06g33930,
LOC_Os08g39850, LOC_Os03g29180, LOC_Os10g41580, LOC_Os04g51060, LOC_Os10g05980, LOC_Os01g52864, LOC_Os01g13060, LOC_Os01g63800, LOC_Os02g48660, LOC_Os01g58000, LOC_Os09g20900, LOC_Os01g67290, LOC_Os04g45730, LOC_Os05g13900, LOC_Os03g29770, LOC_Os01g69110, LOC_Os01g52110, LOC_Os10g37340, LOC_Os12g33240, LOC_Os06g04220, LOC_Os09g39550, LOC_Os07g41050, LOC_Os05g02740, LOC_Os02g39930, LOC_Os05g01970,
LOC_Os07g46350, LOC_Os01g67040, LOC_Os08g44510, LOC_Os03g12550, LOC_Os02g50760, LOC_Os11g13820, LOC_Os02g49870, LOC_Os09g25090, LOC_Os07g32650, LOC_Os01g69970, LOC_Os04g17479, LOC_Os04g51940, LOC_Os06g51270, LOC_Os04g47420, LOC_Os01g03750, LOC_Os04g16732, LOC_Os06g13870, LOC_Os02g19640, LOC_Os01g56200, LOC_Os05g01090, LOC_Os03g08480, LOC_Os05g09740, LOC_Os09g26900, LOC_Os06g32990, LOC_Os09g10760,
LOC_Os01g23590, LOC_Os01g67850, LOC_Os04g43040, LOC_Os07g33660, LOC_Os03g39710, LOC_Os05g20050, LOC_Os03g55590, LOC_Os03g13520, LOC_Os02g19510, LOC_Os06g02144, LOC_Os02g32760, LOC_Os01g55370, LOC_Os05g36270, LOC_Os12g30030, LOC_Os04g50990, LOC_Os02g02290, LOC_Os03g58790, LOC_Os08g44680, LOC_Os09g31080, LOC_Os01g28680, LOC_Os08g34210, LOC_Os03g61470, LOC_Os10g29560, LOC_Os11g47580, LOC_Os09g33800,
LOC_Os07g41810, LOC_Os09g10274, LOC_Os08g34580, LOC_Os01g01620, LOC_Os05g45840, LOC_Os03g63540, LOC_Os09g23770, LOC_Os07g34650, LOC_Os08g36140, LOC_Os01g73770, LOC_Os04g16764, LOC_Os03g12620, LOC_Os06g02600, LOC_Os07g40240, LOC_Os01g51800, LOC_Os01g32080, LOC_Os03g64210, LOC_Os07g16364, LOC_Os03g40930, LOC_Os12g34524, LOC_Os03g31510, LOC_Os10g31950, LOC_Os04g44530, LOC_Os03g50290, LOC_Os08g42040,
LOC_Os01g25065, LOC_Os08g41280, LOC_Os03g60400, LOC_Os03g59070, LOC_Os06g49160, LOC_Os07g26690, LOC_Os04g51580, LOC_Os03g31230, LOC_Os05g09704, LOC_Os07g02590, LOC_Os05g09280, LOC_Os05g02140, LOC_Os05g01950, LOC_Os04g15690, LOC_Os03g02960, LOC_Os01g09570, LOC_Os04g35220, LOC_Os05g32670, LOC_Os05g40010, LOC_Os01g70090, LOC_Os11g07670, LOC_Os04g39110, LOC_Os08g45080, LOC_Os03g43430, LOC_Os01g01295,
LOC_Os01g72950, LOC_Os09g38540, LOC_Os07g39880, LOC_Os03g44710, LOC_Os08g10020, LOC_Os07g01870, LOC_Os06g04889, LOC_Os03g51520, LOC_Os01g02300, LOC_Os04g38410, LOC_Os12g05420, LOC_Os07g08460, LOC_Os07g40580, LOC_Os06g49320, LOC_Os09g27040, LOC_Os03g54980, LOC_Os08g39870, LOC_Os05g39930, LOC_Os01g22249, LOC_Os03g37490, LOC_Os10g39660, LOC_Os01g70330, LOC_Os01g65760, LOC_Os11g26780, LOC_Os03g46060,
LOC_Os03g53280, LOC_Os07g46570, LOC_Os07g06600, LOC_Os02g07410, LOC_Os02g27760, LOC_Os02g47810, LOC_Os09g31000, LOC_Os03g08020, LOC_Os04g30030, LOC_Os10g31000, LOC_Os03g07130, LOC_Os07g09060, LOC_Os12g43750, LOC_Os12g41250, LOC_Os02g30320, LOC_Os06g49760, LOC_Os05g01270, LOC_Os06g01210, LOC_Os11g18170, LOC_Os03g40270, LOC_Os04g38330, LOC_Os02g45810, LOC_Os08g01380, LOC_Os01g49190, LOC_Os02g48140,
LOC_Os01g55570, LOC_Os04g57020, LOC_Os08g33720, LOC_Os11g29870, LOC_Os01g62950, LOC_Os10g34020, LOC_Os09g24990, LOC_Os03g62490, LOC_Os04g26850, LOC_Os04g05650, LOC_Os06g12790, LOC_Os06g09560, LOC_Os01g22230, LOC_Os04g38750, LOC_Os05g02310, LOC_Os02g04450, LOC_Os09g02770, LOC_Os03g08930, LOC_Os10g37570, LOC_Os06g28524, LOC_Os04g47990, LOC_Os02g03720, LOC_Os03g55930, LOC_Os02g14430, LOC_Os07g41360,
LOC_Os04g42760, LOC_Os02g01510, LOC_Os04g28010, LOC_Os01g03330, LOC_Os06g08140, LOC_Os08g35160, LOC_Os12g09620, LOC_Os08g40110, LOC_Os07g32800, LOC_Os12g12170, LOC_Os04g41970, LOC_Os01g03360, LOC_Os03g11210, LOC_Os05g14240, LOC_Os04g47310, LOC_Os01g03030, LOC_Os06g04800, LOC_Os03g11550, LOC_Os12g10750, LOC_Os03g03910, LOC_Os03g46950, LOC_Os09g36290, LOC_Os08g40690, LOC_Os09g38740, LOC_Os02g43600,
LOC_Os12g21700, LOC_Os01g45700, LOC_Os09g38910, LOC_Os01g45110, LOC_Os10g31330, LOC_Os01g42380, LOC_Os08g31860, LOC_Os06g09240, LOC_Os05g05500, LOC_Os06g13100, LOC_Os12g34062, LOC_Os07g43990, LOC_Os02g03100, LOC_Os06g44250, LOC_Os08g42800, LOC_Os02g42440, LOC_Os02g14170, LOC_Os04g41160, LOC_Os12g31450, LOC_Os05g11710, LOC_Os09g37976, LOC_Os07g45090, LOC_Os01g65310, LOC_Os05g10414, LOC_Os02g56560,
LOC_Os10g26540, LOC_Os02g26430, LOC_Os11g05494, LOC_Os01g37200, LOC_Os06g23440, LOC_Os07g41370, LOC_Os11g13980, LOC_Os06g50930, LOC_Os03g60560, LOC_Os01g26920, LOC_Os10g35250, LOC_Os03g12300, LOC_Os08g38910, LOC_Os03g32170, LOC_Os06g50940, LOC_Os09g39960, LOC_Os02g52210, LOC_Os06g43430, LOC_Os02g35640, LOC_Os12g43350, LOC_Os02g38300, LOC_Os02g12760, LOC_Os01g59970, LOC_Os05g41620, LOC_Os03g55180,
LOC_Os05g03190, LOC_Os02g10040, LOC_Os01g08380, LOC_Os02g36530, LOC_Os03g01014, LOC_Os04g16734, LOC_Os11g09979, LOC_Os03g31170, LOC_Os06g39712, LOC_Os03g03980, LOC_Os12g26044, LOC_Os08g33420, LOC_Os05g39990, LOC_Os04g55920, LOC_Os01g54540, LOC_Os08g30370, LOC_Os09g02710, LOC_Os03g03720, LOC_Os10g05990, LOC_Os04g57600, LOC_Os03g43684, LOC_Os12g37960, LOC_Os07g09140, LOC_Os03g19250, LOC_Os07g38090,
LOC_Os06g40490, LOC_Os03g63400, LOC_Os08g05910, LOC_Os10g35720, LOC_Os10g02040, LOC_Os07g02990, LOC_Os04g45070, LOC_Os04g33240, LOC_Os11g06770, LOC_Os11g34270, LOC_Os10g21268, LOC_Os02g17304, LOC_Os01g67680, LOC_Os05g08600, LOC_Os08g02630, LOC_Os01g58890, LOC_Os06g04530, LOC_Os04g56730, LOC_Os04g02530, LOC_Os07g42395, LOC_Os03g06090, LOC_Os03g02440, LOC_Os05g49810, LOC_Os08g33440, LOC_Os12g13640,
LOC_Os02g10500, LOC_Os02g33450, LOC_Os05g25640, LOC_Os03g07800, LOC_Os04g10350, LOC_Os12g44060, LOC_Os04g54820, LOC_Os04g31700, LOC_Os08g44950, LOC_Os05g01444, LOC_Os01g52500, LOC_Os01g70810, LOC_Os01g37810, LOC_Os04g58580, LOC_Os12g23280, LOC_Os11g44310, LOC_Os09g20090, LOC_Os07g41460, LOC_Os01g59160, LOC_Os07g13810, LOC_Os10g38590, LOC_Os06g35970, LOC_Os07g22950, LOC_Os08g39440, LOC_Os03g63390,
LOC_Os11g08380, LOC_Os02g01332, LOC_Os10g42860, LOC_Os10g30790, LOC_Os02g18390, LOC_Os01g03740, LOC_Os12g13674, LOC_Os08g36480, LOC_Os09g29310, LOC_Os01g61610, LOC_Os03g22800, LOC_Os01g01870, LOC_Os01g52214, LOC_Os05g34710, LOC_Os01g56240, LOC_Os01g58039, LOC_Os10g33140, LOC_Os10g41400, LOC_Os04g48130, LOC_Os01g13700, LOC_Os08g35710, LOC_Os06g51260, LOC_Os08g03870, LOC_Os05g48630, LOC_Os07g02300,
LOC_Os09g28750, LOC_Os06g43930, LOC_Os05g46020, LOC_Os01g10640, LOC_Os01g13770, LOC_Os05g07120, LOC_Os05g43252, LOC_Os03g05334, LOC_Os05g25400, LOC_Os09g35030, LOC_Os10g21396, LOC_Os06g11940, LOC_Os03g10650, LOC_Os03g44670, LOC_Os03g19310, LOC_Os01g42950, LOC_Os10g21418, LOC_Os08g37444, LOC_Os01g05650, LOC_Os03g04470, LOC_Os04g48290, LOC_Os03g14720, LOC_Os02g43830, LOC_Os10g23900, LOC_Os06g05400,
LOC_Os06g35560, LOC_Os08g38270, LOC_Os03g13976, LOC_Os11g31890, LOC_Os12g03800, LOC_Os03g42130, LOC_Os01g48360, LOC_Os04g45690, LOC_Os06g05510, LOC_Os09g34100, LOC_Os05g11120, LOC_Os01g70930, LOC_Os03g12390, LOC_Os03g17580, LOC_Os03g16874, LOC_Os01g57073, LOC_Os05g04210, LOC_Os05g41640, LOC_Os10g01060, LOC_Os08g06210, LOC_Os03g50590, LOC_Os12g32190, LOC_Os02g02840, LOC_Os01g61670, LOC_Os06g43170,
LOC_Os08g06550, LOC_Os02g07044, LOC_Os05g50560, LOC_Os06g44034, LOC_Os07g35140, LOC_Os08g43334, LOC_Os02g03740, LOC_Os11g05050, LOC_Os01g03680, LOC_Os07g31130, LOC_Os03g17480, LOC_Os02g16600, LOC_Os04g37770, LOC_Os03g14980, LOC_Os02g56940, LOC_Os02g03860, LOC_Os02g37330, LOC_Os05g49020, LOC_Os07g47700, LOC_Os01g60410, LOC_Os04g39150, LOC_Os06g36490, LOC_Os03g12200, LOC_Os05g31290, LOC_Os04g20590,
LOC_Os11g47760, LOC_Os01g05060, LOC_Os01g59790, LOC_Os05g19370, LOC_Os11g36470, LOC_Os05g31740, LOC_Os05g25040, LOC_Os02g57400, LOC_Os01g56890, LOC_Os07g26490, LOC_Os05g49420, LOC_Os04g54210, LOC_Os05g15300, LOC_Os10g21230, LOC_Os05g33100, LOC_Os02g54470, LOC_Os07g45439, LOC_Os10g16974, LOC_Os05g51830, LOC_Os02g42890, LOC_Os11g26190, LOC_Os01g65380, LOC_Os05g07010, LOC_Os03g01990, LOC_Os03g40194,
LOC_Os03g07300, LOC_Os07g09670, LOC_Os01g62420, LOC_Os03g22810, LOC_Os03g31400, LOC_Os06g01850, LOC_Os10g41710, LOC_Os04g33470, LOC_Os07g02880, LOC_Os02g41840, LOC_Os01g63690, LOC_Os01g47400, LOC_Os03g62090, LOC_Os08g40680, LOC_Os08g41810, LOC_Os10g06000, LOC_Os06g43600, LOC_Os07g39710, LOC_Os03g09060, LOC_Os10g28360, LOC_Os01g64520, LOC_Os06g38320, LOC_Os02g33550, LOC_Os03g15570, LOC_Os02g30470,
LOC_Os01g04950, LOC_Os10g38110, LOC_Os10g37690, LOC_Os01g67134, LOC_Os01g12200, LOC_Os12g08260, LOC_Os01g67700, LOC_Os02g03260, LOC_Os02g43720, LOC_Os03g08250, LOC_Os02g50340, LOC_Os03g03820, LOC_Os01g32380, LOC_Os02g17534, LOC_Os06g46740, LOC_Os04g35534, LOC_Os04g12970, LOC_Os01g62620, LOC_Os01g49720, LOC_Os03g58130, LOC_Os04g01250, LOC_Os08g41670, LOC_Os03g10060, LOC_Os01g59870, LOC_Os09g29970,
LOC_Os04g46450, LOC_Os03g44620, LOC_Os06g07560, LOC_Os06g48750, LOC_Os01g12304, LOC_Os06g48590, LOC_Os06g50040, LOC_Os11g07680, LOC_Os07g29360, LOC_Os02g04130, LOC_Os04g36760, LOC_Os01g70160, LOC_Os02g11820, LOC_Os05g36290, LOC_Os04g36750, LOC_Os10g40780, LOC_Os08g06280, LOC_Os01g40070, LOC_Os12g12115, LOC_Os08g33710, LOC_Os01g68589, LOC_Os05g48240, LOC_Os02g19550, LOC_Os05g34500, LOC_Os07g08190,
LOC_Os06g03514, LOC_Os06g07030, LOC_Os02g51130, LOC_Os04g53690, LOC_Os04g46220, LOC_Os06g10430, LOC_Os11g09180, LOC_Os08g33820, LOC_Os03g07910, LOC_Os03g45260, LOC_Os04g55720, LOC_Os04g52800, LOC_Os07g41680, LOC_Os04g43650, LOC_Os03g52380, LOC_Os06g47230, LOC_Os12g26220, LOC_Os01g63060, LOC_Os01g18320, LOC_Os06g06470, LOC_Os03g57890, LOC_Os05g49650, LOC_Os03g51020, LOC_Os08g35760, LOC_Os02g21920,
LOC_Os05g15230, LOC_Os03g57349, LOC_Os09g32500, LOC_Os04g58280, LOC_Os09g39500, LOC_Os03g22720, LOC_Os02g07210, LOC_Os09g32680, LOC_Os12g06410, LOC_Os08g08220, LOC_Os04g49970, LOC_Os04g43820, LOC_Os09g38110, LOC_Os08g04460, LOC_Os04g51794, LOC_Os07g38420, LOC_Os12g37419, LOC_Os05g27100, LOC_Os05g49370, LOC_Os10g26990, LOC_Os01g33060, LOC_Os09g25060, LOC_Os05g43380, LOC_Os03g55350, LOC_Os02g18830,
LOC_Os03g14180, LOC_Os01g58350, LOC_Os05g02520, LOC_Os06g46930, LOC_Os07g39270, LOC_Os09g38320, LOC_Os03g05210, LOC_Os08g34290, LOC_Os05g34180, LOC_Os03g40670, LOC_Os02g27480, LOC_Os03g49900, LOC_Os08g04270, LOC_Os04g59420, LOC_Os01g05560, LOC_Os05g01380, LOC_Os03g16980, LOC_Os01g12270, LOC_Os01g64090, LOC_Os09g33790, LOC_Os05g05080, LOC_Os12g42090, LOC_Os11g03550, LOC_Os04g58564, LOC_Os05g01050,
LOC_Os01g11160, LOC_Os08g35190, LOC_Os07g31540, LOC_Os05g32110, LOC_Os02g38210, LOC_Os05g06780, LOC_Os08g35600, LOC_Os05g49320, LOC_Os04g41540, LOC_Os01g48390, LOC_Os05g47960, LOC_Os05g27340, LOC_Os02g13060, LOC_Os02g57854, LOC_Os12g04934, LOC_Os02g32730, LOC_Os02g06890, LOC_Os04g38950, LOC_Os03g48820, LOC_Os05g24601, LOC_Os01g04930, LOC_Os04g56030, LOC_Os07g46340, LOC_Os07g46800, LOC_Os05g49180,
LOC_Os08g06620, LOC_Os02g40840, LOC_Os02g42520, LOC_Os02g41500, LOC_Os03g58850, LOC_Os11g23080, LOC_Os05g02020, LOC_Os03g36650, LOC_Os03g50970, LOC_Os07g49520, LOC_Os04g17100, LOC_Os01g05670, LOC_Os04g05080, LOC_Os08g04350, LOC_Os08g33320, LOC_Os02g27220, LOC_Os07g49270, LOC_Os02g13640, LOC_Os01g54340, LOC_Os12g37870, LOC_Os03g04020, LOC_Os06g45184, LOC_Os10g21398, LOC_Os01g09830, LOC_Os03g55540,
LOC_Os09g16760, LOC_Os11g06130, LOC_Os04g59200, LOC_Os04g48840, LOC_Os12g17830, LOC_Os01g61080, LOC_Os02g38440, LOC_Os07g49390, LOC_Os11g34080, LOC_Os11g46960, LOC_Os02g04490, LOC_Os05g01020, LOC_Os02g40880, LOC_Os05g38264, LOC_Os09g36990, LOC_Os09g16330, LOC_Os07g42890, LOC_Os04g51150, LOC_Os04g31610, LOC_Os01g45730, LOC_Os08g35480, LOC_Os12g32230, LOC_Os03g27290, LOC_Os01g04050, LOC_Os03g18220,
LOC_Os05g30860, LOC_Os06g39912, LOC_Os05g44100, LOC_Os07g32880, LOC_Os03g60720, LOC_Os08g29660, LOC_Os06g02420, LOC_Os11g03380, LOC_Os09g23360, LOC_Os03g40100, LOC_Os12g05650, LOC_Os07g38760, LOC_Os03g17910, LOC_Os07g48510, LOC_Os04g58730, LOC_Os01g67010, LOC_Os01g27590, LOC_Os07g28850, LOC_Os01g27580, LOC_Os06g44170, LOC_Os03g19720, LOC_Os11g24560, LOC_Os01g21250, LOC_Os07g35790, LOC_Os04g31070,
LOC_Os10g28240, LOC_Os01g72130, LOC_Os06g02540, LOC_Os06g45510, LOC_Os04g31950, LOC_Os03g52680, LOC_Os03g44820, LOC_Os06g10100, LOC_Os05g41180, LOC_Os05g19150, LOC_Os11g05410, LOC_Os01g16350, LOC_Os01g22900, LOC_Os10g38060, LOC_Os03g37864, LOC_Os04g32030, LOC_Os11g47570, LOC_Os06g22690, LOC_Os04g37670, LOC_Os02g51700, LOC_Os11g37950, LOC_Os03g05520, LOC_Os07g37400, LOC_Os12g04360, LOC_Os11g47590,
LOC_Os02g33140, LOC_Os04g05010, LOC_Os02g14480, LOC_Os06g09610, LOC_Os10g02630, LOC_Os10g02930, LOC_Os03g63760, LOC_Os07g42200, LOC_Os06g50840, LOC_Os03g15900, LOC_Os02g57660, LOC_Os06g30370, LOC_Os10g23220, LOC_Os01g57570, LOC_Os04g59610, LOC_Os01g40570, LOC_Os04g49570, LOC_Os01g01700, LOC_Os09g30490, LOC_Os03g21000, LOC_Os04g33060, LOC_Os01g70980, LOC_Os01g58220, LOC_Os12g29340, LOC_Os01g49250,
LOC_Os01g11230, LOC_Os03g09900, LOC_Os01g08350, LOC_Os12g43670, LOC_Os04g33220, LOC_Os04g57370, LOC_Os10g33450, LOC_Os04g51340, LOC_Os08g34790, LOC_Os07g28610, LOC_Os06g04030, LOC_Os03g62910, LOC_Os05g11010, LOC_Os03g52280, LOC_Os01g60110, LOC_Os09g27410, LOC_Os11g14544, LOC_Os02g30624, LOC_Os08g40250, LOC_Os05g15820, LOC_Os01g40760, LOC_Os11g25780, LOC_Os05g33510, LOC_Os11g47870, LOC_Os06g11260,
LOC_Os10g36260, LOC_Os01g18800, LOC_Os03g11420, LOC_Os01g71980, LOC_Os05g10620, LOC_Os02g38980, LOC_Os02g30630, LOC_Os03g15750, LOC_Os09g26730, LOC_Os02g51670, LOC_Os03g10860, LOC_Os05g33380, LOC_Os05g47730, LOC_Os05g03040, LOC_Os12g38270, LOC_Os09g09650, LOC_Os02g38480, LOC_Os04g25380, LOC_Os07g23570, LOC_Os12g09570, LOC_Os12g43560, LOC_Os11g07280, LOC_Os09g24924, LOC_Os12g32284, LOC_Os05g37140,
LOC_Os02g55140, LOC_Os05g48890, LOC_Os04g57660, LOC_Os01g62870, LOC_Os01g66110, LOC_Os04g01520, LOC_Os04g23580, LOC_Os05g30500, LOC_Os03g60580, LOC_Os06g46330, LOC_Os05g07090, LOC_Os01g12830, LOC_Os06g43900, LOC_Os04g39700, LOC_Os01g66990, LOC_Os08g01740, LOC_Os06g19990, LOC_Os02g39360, LOC_Os07g10610, LOC_Os05g38640, LOC_Os03g08630, LOC_Os09g27330, LOC_Os09g25290, LOC_Os12g39370, LOC_Os03g03020,
LOC_Os01g70800, LOC_Os02g10720, LOC_Os03g59670, LOC_Os01g69950, LOC_Os06g48720, LOC_Os09g27030, LOC_Os06g38430, LOC_Os02g52480, LOC_Os01g14510, LOC_Os09g31040, LOC_Os03g18770, LOC_Os07g48130, LOC_Os05g01940, LOC_Os06g50900, LOC_Os05g37660, LOC_Os11g01530, LOC_Os07g26000, LOC_Os05g33850, LOC_Os02g48670, LOC_Os12g38640, LOC_Os07g13969, LOC_Os12g09120, LOC_Os05g03760, LOC_Os01g43420, LOC_Os04g54230,
LOC_Os02g26720, LOC_Os08g01770, LOC_Os01g41120, LOC_Os01g63854, LOC_Os03g27250, LOC_Os02g04160, LOC_Os07g46700, LOC_Os01g48446, LOC_Os02g53410, LOC_Os03g54063, LOC_Os05g45410, LOC_Os01g10840, LOC_Os11g03660, LOC_Os05g11910, LOC_Os07g05480, LOC_Os01g01450, LOC_Os04g52780, LOC_Os01g67860, LOC_Os06g50920, LOC_Os01g40690, LOC_Os03g52390, LOC_Os07g35310, LOC_Os08g41290, LOC_Os03g53400, LOC_Os07g36490,
LOC_Os01g39000, LOC_Os06g39718, LOC_Os08g13920, LOC_Os01g72420, LOC_Os10g40030, LOC_Os12g31780, LOC_Os01g09120, LOC_Os06g43710, LOC_Os02g52940, LOC_Os03g08880, LOC_Os04g55980, LOC_Os07g33350, LOC_Os11g11490, LOC_Os08g37800, LOC_Os03g60840, LOC_Os05g15530, LOC_Os02g39580, LOC_Os03g03510, LOC_Os01g32780, LOC_Os11g36190, LOC_Os02g50570, LOC_Os06g46450, LOC_Os05g51700, LOC_Os01g19820, LOC_Os09g33986,
LOC_Os05g12670, LOC_Os03g60570, LOC_Os01g41660, LOC_Os06g05430, LOC_Os05g48660, LOC_Os11g09280, LOC_Os06g03770, LOC_Os12g42430, LOC_Os07g44650, LOC_Os03g55720, LOC_Os01g12650, LOC_Os02g24642, LOC_Os05g31620, LOC_Os12g13400, LOC_Os10g35840, LOC_Os03g50410, LOC_Os12g25090, LOC_Os06g47640, LOC_Os01g71000, LOC_Os06g01370, LOC_Os11g39220, LOC_Os08g15050, LOC_Os01g05090, LOC_Os05g31670, LOC_Os12g28270,
LOC_Os05g40890, LOC_Os08g39860, LOC_Os02g43180, LOC_Os01g71190, LOC_Os01g69130, LOC_Os03g05260, LOC_Os06g19370, LOC_Os02g30410, LOC_Os01g41900, LOC_Os04g56400, LOC_Os02g48770, LOC_Os01g71630, LOC_Os06g35520, LOC_Os05g10210, LOC_Os01g22090, LOC_Os07g36130, LOC_Os02g02340, LOC_Os02g35160, LOC_Os03g54900, LOC_Os03g19400, LOC_Os01g74250, LOC_Os05g34210, LOC_Os02g27950, LOC_Os10g38140, LOC_Os05g29990,
LOC_Os04g43070, LOC_Os07g06990, LOC_Os04g53740, LOC_Os01g72900, LOC_Os10g41470, LOC_Os02g07230, LOC_Os12g13890, LOC_Os01g16170, LOC_Os01g61680, LOC_Os03g11900, LOC_Os03g57460, LOC_Os01g72810, LOC_Os08g37370, LOC_Os01g72080, LOC_Os04g55220, LOC_Os11g31950, LOC_Os12g42850, LOC_Os03g08450, LOC_Os03g59220, LOC_Os06g03580, LOC_Os01g72610, LOC_Os07g08710, LOC_Os07g08660, LOC_Os12g32240, LOC_Os04g44650,
LOC_Os08g29669, LOC_Os06g43140, LOC_Os11g36340, LOC_Os05g42424, LOC_Os02g38820, LOC_Os09g30506, LOC_Os02g30230, LOC_Os02g21280, LOC_Os02g57650, LOC_Os09g24540, LOC_Os11g07020, LOC_Os04g33940, LOC_Os03g20120, LOC_Os01g42650, LOC_Os09g29510, LOC_Os04g45800, LOC_Os07g46910, LOC_Os06g02220, LOC_Os01g61230, LOC_Os05g33040, LOC_Os10g21266, LOC_Os03g53270, LOC_Os08g39370, LOC_Os07g32390, LOC_Os12g02310,
LOC_Os12g32180, LOC_Os10g38940, LOC_Os12g04440, LOC_Os04g10400, LOC_Os03g45370, LOC_Os05g04170, LOC_Os08g23210, LOC_Os02g46650, LOC_Os03g18600, LOC_Os12g42280, LOC_Os03g53800, LOC_Os03g05920, LOC_Os06g05520, LOC_Os02g49590, LOC_Os03g29190, LOC_Os02g05710, LOC_Os01g55270, LOC_Os04g59494, LOC_Os04g53230, LOC_Os09g08130, LOC_Os12g03960, LOC_Os04g42920, LOC_Os10g42320, LOC_Os04g39444, LOC_Os03g10150,
LOC_Os10g21272, LOC_Os08g24420, LOC_Os03g16610, LOC_Os02g07450, LOC_Os03g19280, LOC_Os03g02730, LOC_Os07g35540, LOC_Os12g38250, LOC_Os07g35770, LOC_Os01g73024, LOC_Os05g45450, LOC_Os12g34108, LOC_Os04g46830, LOC_Os04g52504, LOC_Os06g12220, LOC_Os01g34390, LOC_Os02g33770, LOC_Os01g16152, LOC_Os07g01560, LOC_Os06g36160, LOC_Os06g12030, LOC_Os01g72290, LOC_Os03g15920, LOC_Os07g26940, LOC_Os09g32169,
LOC_Os10g06510, LOC_Os03g63860, LOC_Os11g09010, LOC_Os01g68750, LOC_Os07g44350, LOC_Os02g37430, LOC_Os04g57380, LOC_Os02g57250, LOC_Os01g74520, LOC_Os03g23010, LOC_Os02g44940, LOC_Os12g10784, LOC_Os03g48140, LOC_Os03g02070, LOC_Os03g08470, LOC_Os08g37690, LOC_Os05g04510, LOC_Os01g11600, LOC_Os03g22160, LOC_Os08g23440, LOC_Os02g17640, LOC_Os02g55200, LOC_Os12g03420, LOC_Os01g61640, LOC_Os02g12380,
LOC_Os02g50230, LOC_Os08g43550, LOC_Os06g17870, LOC_Os04g54870, LOC_Os06g13940, LOC_Os01g57650, LOC_Os09g23370, LOC_Os03g06240, LOC_Os05g48260, LOC_Os06g15760, LOC_Os01g33050, LOC_Os02g05480, LOC_Os01g17330, LOC_Os03g50440, LOC_Os12g12880, LOC_Os02g58640, LOC_Os03g11230, LOC_Os02g13950, LOC_Os06g08280, LOC_Os02g54010, LOC_Os03g39020, LOC_Os11g47600, LOC_Os01g43580, LOC_Os08g04310, LOC_Os04g31340,
LOC_Os01g32280, LOC_Os04g35560, LOC_Os09g38560, LOC_Os04g52130, LOC_Os06g44060, LOC_Os03g05570, LOC_Os01g73300, LOC_Os02g52380, LOC_Os03g05740, LOC_Os07g40940, LOC_Os05g04550, LOC_Os01g16960, LOC_Os08g06480, LOC_Os06g19750, LOC_Os03g27080, LOC_Os05g49410, LOC_Os11g31060, LOC_Os06g51240, LOC_Os06g39880, LOC_Os05g23530, LOC_Os03g58040, LOC_Os12g39420, LOC_Os12g03730, LOC_Os06g35480, LOC_Os01g70790,
LOC_Os12g33946, LOC_Os02g32120, LOC_Os01g62010, LOC_Os01g21160, LOC_Os06g47330, LOC_Os09g35810, LOC_Os05g01560, LOC_Os01g52340, LOC_Os02g36880, LOC_Os01g37837, LOC_Os05g39580, LOC_Os03g27820, LOC_Os10g26620, LOC_Os05g24970, LOC_Os03g48180, LOC_Os01g54100, LOC_Os03g49710, LOC_Os04g15580, LOC_Os01g47350, LOC_Os01g50820, LOC_Os07g26440, LOC_Os01g74200, LOC_Os08g43560, LOC_Os06g20620, LOC_Os05g36140,
LOC_Os11g32650, LOC_Os11g26790, LOC_Os12g08830, LOC_Os12g07550, LOC_Os10g31320, LOC_Os04g36700, LOC_Os11g35020, LOC_Os01g51980, LOC_Os08g24760, LOC_Os02g52860, LOC_Os02g41860, LOC_Os06g44140, LOC_Os03g55850, LOC_Os08g40850, LOC_Os01g43550, LOC_Os03g58480, LOC_Os04g41150, LOC_Os03g54050, LOC_Os01g40290, LOC_Os03g12820, LOC_Os02g53330, LOC_Os10g33810, LOC_Os12g06510, LOC_Os04g35200, LOC_Os08g16480,
LOC_Os05g38040, LOC_Os06g01360, LOC_Os08g39694, LOC_Os06g05890, LOC_Os02g50850, LOC_Os02g50200, LOC_Os02g42230, LOC_Os02g35220, LOC_Os07g31190, LOC_Os02g40700, LOC_Os08g42440, LOC_Os03g13200, LOC_Os07g43530, LOC_Os04g49680, LOC_Os02g47850, LOC_Os12g36210, LOC_Os03g43720, LOC_Os12g25660, LOC_Os02g51730, LOC_Os01g26970, LOC_Os10g22050, LOC_Os03g47034, LOC_Os06g04020, LOC_Os02g46610, LOC_Os09g25850

Plant Ontology: PO:0025259
